Regulator: ETV6 (ETS variant transcription factor 6)
Species: Homo sapiens
Database: RegNetwork

Targets (18):
- BBC3 (BCL2 binding component 3)
- CDKN1A (cyclin dependent kinase inhibitor 1A)
- CRKL (CRK like proto-oncogene, adaptor protein)
- ETV6 (ETS variant transcription factor 6)
- FLI1 (Fli-1 proto-oncogene, ETS transcription factor)
- GAB2 (GRB2 associated binding protein 2)
- GAS2 (growth arrest specific 2)
- HDAC9 (histone deacetylase 9)
- IGFBP5 (insulin like growth factor binding protein 5)
- KAT5 (lysine acetyltransferase 5)
- L3MBTL1 (L3MBTL histone methyl-lysine binding protein 1)
- MAD2L1 (mitotic arrest deficient 2 like 1)
- MAPK1 (mitogen-activated protein kinase 1)
- MAPK3 (mitogen-activated protein kinase 3)
- SIN3A (SIN3 transcription regulator family member A)
- SMURF1 (SMAD specific E3 ubiquitin protein ligase 1)
- SUMO1 (small ubiquitin like modifier 1)
- UBE2I (ubiquitin conjugating enzyme E2 I)
